# mononuclear cell differentiation

Organism: Homo sapiens
Source: Harmonizome dataset GO Biological Process Annotations 2025
Set type: biological process
Association: gene-biological process associations from curated gene annotations
Measurement: association by literature curation

Genes (47):
- ARID3C (AT-rich interaction domain 3C)
- AXL (AXL receptor tyrosine kinase)
- BATF3 (basic leucine zipper ATF-like transcription factor 3)
- BMP4 (bone morphogenetic protein 4)
- CASP8 (caspase 8)
- CD4 (CD4 molecule)
- CDC42 (cell division cycle 42)
- CFLAR (CASP8 and FADD like apoptosis regulator)
- CSF1 (colony stimulating factor 1)
- CSF1R (colony stimulating factor 1 receptor)
- CSF2 (colony stimulating factor 2)
- FLT3 (fms related receptor tyrosine kinase 3)
- FLT3LG (fms related receptor tyrosine kinase 3 ligand)
- GAS6 (growth arrest specific 6)
- GATA3 (GATA binding protein 3)
- HLA-DRB1 (major histocompatibility complex, class II, DR beta 1)
- IFI16 (interferon gamma inducible protein 16)
- IFNG (interferon gamma)
- IKZF1 (IKAROS family zinc finger 1)
- IL15 (interleukin 15)
- IL2RG (interleukin 2 receptor subunit gamma)
- IL31RA (interleukin 31 receptor A)
- IL33 (interleukin 33)
- IL33R (interleukin 33 receptor)
- IL4 (interleukin 4)
- IRF8 (interferon regulatory factor 8)
- LIF (LIF interleukin 6 family cytokine)
- LILRB1 (leukocyte immunoglobulin like receptor B1)
- LY6D (lymphocyte antigen 6 family member D)
- LYN (LYN proto-oncogene, Src family tyrosine kinase)
- MMP9 (matrix metallopeptidase 9)
- MT1G (metallothionein 1G)
- MYH9 (myosin heavy chain 9)
- NPM1 (nucleophosmin 1)
- PARP1 (poly(ADP-ribose) polymerase 1)
- PDE1B (phosphodiesterase 1B)
- PDE2A (phosphodiesterase 2A)
- PIR (pirin)
- PPARG (peroxisome proliferator activated receptor gamma)
- RELB (RELB proto-oncogene, NF-kB subunit)
- SIRT1 (sirtuin 1)
- SOCS1 (suppressor of cytokine signaling 1)
- THOC5 (THO complex subunit 5)
- TREM2 (triggering receptor expressed on myeloid cells 2)
- TRPM2 (transient receptor potential cation channel subfamily M member 2)
- UCP2 (uncoupling protein 2)
- VEGFA (vascular endothelial growth factor A)

Link: http://amigo.geneontology.org/amigo/term/GO:1903131
